microRNA set: ZNHIT6
Species: Homo sapiens
Database: miEAA, miRTarBase mature

microRNAs (10):
hsa-miR-550b-2-5p hsa-miR-149-5p hsa-miR-124-3p hsa-miR-670-5p hsa-miR-4677-3p hsa-miR-6889-3p hsa-miR-5089-5p hsa-miR-6807-5p hsa-miR-339-5p hsa-miR-410-3p
